Organism: Xenopus laevis
Source: Gene Ontology annotations
Aspect: biological process
Evidence codes: IEA electronic annotation

Genes annotated directly (2):
- stk24.S (serine/threonine kinase 24 S homeolog): acts upstream of or within, IEA
- stk24.L (serine/threonine kinase 24 L homeolog): acts upstream of or within, IEA

GO term: regulation of axon regeneration
Any process that modulates the frequency, rate or extent of axon regeneration.
Identifier: GO:0048679
Parent terms: is a regulation of response to external stimulus; is a regulation of neuron projection regeneration; is a regulation of response to wounding
Regulates: regulates axon regeneration
